# GOBP_POSITIVE_REGULATION_OF_SENSORY_PERCEPTION_OF_PAIN

Organism: Homo sapiens
Source: MSigDB 2026.2.Hs, GO biological process

positive regulation of sensory perception of pain

Members (5):
- TAC1 (tachykinin precursor 1)
- ATPSCKMT (ATP synthase c subunit lysine N-methyltransferase)
- GRM5 (glutamate metabotropic receptor 5)
- TAC4 (tachykinin precursor 4)
- NMU (neuromedin U)

Exact source: GO:1904058
